# glycerol-3-phosphate dehydrogenase [NAD(P)+] activity

Organism: Homo sapiens
Source: Gene Ontology annotations
Aspect: molecular function
Evidence codes: IBA biological aspect of ancestor; IEA electronic annotation

Catalysis of the reaction: sn-glycerol 3-phosphate + NAD(P)+ = glycerone phosphate + NAD(P)H + H+.

Genes annotated directly (1):
- GPD1 (glycerol-3-phosphate dehydrogenase 1): enables, IBA; IEA

Shown not to apply (1):
GPD1L

Further genes annotated to more specific terms (1):
GPD1L

Identifier: GO:0047952
Synonyms: glycerol phosphate dehydrogenase (nicotinamide adenine dinucleotide (phosphate)) activity; glycerol-3-phosphate dehydrogenase (NAD(P)+) activity
Parent terms: is a oxidoreductase activity, acting on the CH-OH group of donors, NAD or NADP as acceptor
Child terms with annotated genes: glycerol-3-phosphate dehydrogenase (NAD+) activity (2)
